Organism: Homo sapiens
Source: Rat Genome Database disease ontology annotations
Evidence codes: ISS sequence or structural similarity

Genes annotated directly (2):
- FGF9 (fibroblast growth factor 9): ISS from MouseDO
- GDF5 (growth differentiation factor 5): ISS from MouseDO

Further genes annotated to more specific terms (2):
- NOG (noggin)
- GDF6 (growth differentiation factor 6)

Disease: multiple synostoses syndrome
A dysostosis that is characterized by characterized by multiple joint fusions, usually commencing in the hands, conductive deafness, and characteristic facial features, including a broad, tubular-shaped nose and a thin upper vermilion.
Identifier: DOID:0050794
Parent terms: is a autosomal dominant disease; is a synostosis; is a syndrome
Child terms with annotated genes: multiple synostoses syndrome 1 (2); multiple synostoses syndrome 2 (1); multiple synostoses syndrome 3 (1); multiple synostoses syndrome 4 (1)
